Disease: Kleefstra syndrome 1
Species: Danio rerio
Database: Alliance of Genome Resources disease annotations
Description: A Kleefstra syndrome that is characterized by severe mental retardation, hypotonia, microcephaly, epileptic seizures, flat face with hypertelorism, synophrys, anteverted nares, everted lower lip, carp mouth with macroglossia, and heart defects and that has material basis in a microdeletion in the chromosome region 9q34.3 or by a point mutation in the EHMT1 gene located in that region.
Identifier: DOID:0060352
Synonyms: 9q34.3 deletion syndrome; 9q34.3 microdeletion syndrome; 9q34 deletion syndrome; 9q subtelomeric deletion syndrome; 9q- syndrome; chromosome 9q34.3 deletion syndrome
Parent terms: is a autosomal dominant disease; is a chromosomal deletion syndrome; is a Kleefstra syndrome
Evidence codes: IEA electronic annotation

Associated genes (3):
- ehmt1a (euchromatic histone lysine methyltransferase 1a): implicated via orthology, IEA based on EHMT1 (Hsa), Ehmt1 (Mmu)
- ehmt2 (euchromatic histone lysine methyltransferase 2): implicated via orthology, IEA based on G9a (Dme)
- ehmt1b (euchromatic histone lysine methyltransferase 1b): implicated via orthology, IEA based on EHMT1 (Hsa), Ehmt1 (Mmu), G9a (Dme)
